# BH3 domain binding

Organism: Rattus norvegicus
Source: Gene Ontology annotations
Aspect: molecular function
Evidence codes: ISO sequence orthology; ISS sequence or structural similarity

Binding to a BH3 protein domain, present in Bcl-2 family members. The BH3 domain is a potent death domain and has an important role in protein-protein interactions and in cell death.

Genes annotated directly (1):
- Bax (BCL2 associated X, apoptosis regulator): enables, ISS; ISO

Genes annotated directly: enables, ISO (5):
- Bcl2 (BCL2, apoptosis regulator)
- Bcl2l1 (Bcl2-like 1)
- Irgm (immunity-related GTPase M)
- Mcl1 (MCL1 apoptosis regulator, BCL2 family member)
- Rack1 (receptor for activated C kinase 1)

Identifier: GO:0051434
Parent terms: is a BH domain binding; is a death domain binding
